Gene list: extracellular transport (GO:0006858)
Species: Drosophila melanogaster
Database: FlyEnrichr library GO Biological Process GeneRIF Predicted zscore
Set type: genes predicted for the term from their co-expression with genes already linked to it

Genes (99):
Ser, ttk, uif, CG3632, par-1, Rm62, Gfat1, magu, Inx3, ft, pk, Pcf11, Cad99C, esn, sano, shf, mth, Pkn, Cirl, grh, so, Nrg, kkv, ck, ds,
br, Dys, ara, wg, knk, Toll-7, Ask1, vari, klar, wnd, qsm, Dredd, kug, Nrx-IV, Ncc69, Inx2, GNBP3, Lrt, rols, Tollo, Cad96Ca, obst-A, Egfr, Chc, ec,
PlexB, ihog, fz2, Gli, tkv, tnc, tud, Sema2b, fj, beta-Spec, dally, mib1, PKD, N, Dll, Tnks, zip, dlp, eya, mTor, modSP, gukh, fw, tsl, hbs,
EcR, shg, ed, heph, B-H1, eyg, Dad, bowl, Wnt5, 18w, Kdm2, ci, sdk, Fas3, sinu, Ptp10D, numb, ogre, sas, Lrrk, mew, fng, wit, scrib
